microRNA set: synaptic assembly at neuromuscular junction (GO:0051124)
Species: Mus musculus
Database: miEAA, GO Annotations indirect mature

microRNAs (12):
- mmu-miR-546
- mmu-miR-20a-5p
- mmu-miR-713
- mmu-miR-200b-3p
- mmu-miR-3089-5p
- mmu-miR-16-5p
- mmu-miR-541-5p
- mmu-miR-17-5p
- mmu-miR-106a-5p
- mmu-miR-15a-5p
- mmu-miR-135a-5p
- mmu-miR-1195
